Organism: Homo sapiens
Source: Rat Genome Database disease ontology annotations
Evidence codes: EXP inferred from experiment; IAGP association of genotype and phenotype

Genes annotated directly (13):
- MSH2 (mutS homolog 2): IAGP from ClinVar PMID:16929514; IAGP from ClinVar PMID:25186627; IAGP from ClinVar PMID:25741868
- TFDP1 (transcription factor Dp-1): IAGP PMID:28218421
- TGFBR2 (transforming growth factor beta receptor 2): IAGP PMID:28218421
- TP53 (tumor protein p53): IAGP PMID:28218421
- APC (APC regulator of Wnt signaling pathway): EXP from CTD PMID:7661930
- MLH1 (mutL homolog 1): EXP from CTD; IAGP from ClinVar PMID:08808596; IAGP from ClinVar PMID:10037723; 13 more
- TAF1B (TATA-box binding protein associated factor, RNA polymerase I subunit B): IAGP PMID:28218421
- MSH6 (mutS homolog 6): IAGP from ClinVar PMID:10537275; IAGP from ClinVar PMID:10612827; IAGP from ClinVar PMID:15354210; 5 more
- POLE (DNA polymerase epsilon, catalytic subunit): IAGP PMID:28218421
- SLC22A9 (solute carrier family 22 member 9): IAGP PMID:28218421
- ASTE1 (asteroid structure-specific endonuclease 1): IAGP PMID:28218421
- RNASET2 (ribonuclease T2): IAGP PMID:28218421
- PMS2: EXP from CTD PMID:10763829; IAGP from ClinVar PMID:17016615; IAGP from ClinVar PMID:17576681; 4 more

Disease: mismatch repair cancer syndrome
A syndrome characterized by predisposition for development of a broad spectrum of malignancies during childhood, including mainly brain, hematological and gastrointestinal cancers that has material basis in homozygous or compound heterozygous mutation in the mismatch repair genes MLH1, MSH2, MSH6, or PMS2 on chromosomes 3p22.2, 2p21-p16, 2p16.3, and 7p22.1, respectively.
Identifier: DOID:0112182
Synonyms: childhood cancer syndrome; CMMRDS; CMMR-D syndrome; CNS tumors with Familial polyposis of the colon; CONSTITUTIONAL MISMATCH REPAIR DEFICIENCY SYNDROME; mismatch repair cancer syndromes
Parent terms: is a autosomal recessive disease; is a Hereditary Neoplastic Syndromes; is a Brain Neoplasms; is a Colorectal Neoplasms
Child terms with annotated genes: Mismatch Repair Cancer Syndrome 4 (1); Mismatch Repair Cancer Syndrome 1 (4); Mismatch Repair Cancer Syndrome 2 (1); Mismatch Repair Cancer Syndrome 3 (1)
